Organism: Homo sapiens
Source: Harmonizome dataset GO Molecular Function Annotations 2015
Set type: molecular function

Genes (30):
ADORA1, BDKRB2, C3AR1, CASR, CCKBR, CCL5, CCR1, CCR5, CHRM1, CHRM3, CHRM5, EDNRA, F2RL2, PDIA3, PLCB1, PLCB2, PLCB3, PLCB4, PLCD1, PLCD3, PLCD4, PLCE1, PLCG1, PLCG2, PLCH1,
PLCH2, PLCL1, PLCL2, PLCZ1, PLD4

Set: phospholipase c activity
Catalysis of the reaction: a phospholipid + H2O = 1,2-diacylglycerol + a phosphatidate. (Gene Ontology, GO_0004629)
Link: http://amigo.geneontology.org/amigo/term/GO:0004629
